Gene set: M07E
Species: Homo sapiens
Database: Harmonizome dataset DepMap CRISPR Gene Dependency
Description: Acute Megakaryoblastic Leukemia cell line (Cancer Dependency Map)
Link: https://depmap.org/portal/cell_line/ACH-000602
Set type: cell line
Association: gene-cell line associations by sensitivity of cell line to gene knockdown
Measurement: relative cell proliferation

Genes (681):
IKZF2 CBFA2T3 ZBTB16 JAK2 CSF2RB ERG KIAA0232 ADCY7 HHEX BST2 FOXK2 GSE1 ZNF609 AAR2 LMO2 GATA2 BRWD3 ZNF592 SMARCAD1 ZNF460 CKB USP48 HDAC5 AXIN1 DGKD
FAM110C PAOX ARIH2 TBC1D5 FBXW5 STAT5B ARHGAP18 KDM5B C10orf105 CCNL2 PDE7A CSRNP2 ZFPM1 NSD3 GRK6 CDKN2A MTHFD2 SMIM10 RBP7 PTPN7 TCEA1 NLK H6PD ZMYM3 BCOR
ZNF148 JAK1 ARHGAP45 RPS6KA1 MAZ STAU2 UBFD1 PCGF3 BARX2 FLVCR1 SIK2 LRRC2 TLNRD1 ADAMTS2 PHF6 KDM4B NMB PHF20 RUNX1 SLC12A4 PHIP SLC24A3 POR ISM1 LYPD5
IGF2BP1 IL15 OR2W3 LZIC RAD23B PRR12 TLE3 VAPA GNRH2 CHD6 CBX5 MRI1 RAD54L2 RNF7 SIRPD HIF1AN LCOR TTC9 FBXO7 ZNF787 NUDT16 AGPS ZBTB1 COL22A1 SACK1G
TMEM54 DMAC2L PNPO LIN28A ZMYM6 MIXL1 SNAI3 BCL11A SPOP ZNF281 MBLAC2 GLIS2 PIM1 MYCN SHMT2 CISH MAPKAPK5 TMCC1 CCND2 MAP7D3 STAM MEX3D SIRT7 TMPRSS6 SP2
SLC5A3 PCGF1 MED13 CA4 UBE2G1 IL17C CDH15 POMGNT1 RFX1 MGARP HAVCR1 PTGR3 ZG16B ECE1 GBGT1 FAM234A WNT1 HNRNPUL1 LRP8 CITED2 FAM117A B3GALNT2 FCHSD2 C19orf73 SLC38A5
ADPRHL1 MTHFR SIGLEC8 SYNJ2BP KL TCIRG1 LBX1 NUP42 MTCL2 PLAU JADE3 MAPK6 DIAPH1 EPG5 SLC47A1 FAM53C DDI2 PGBD2 SDK2 ZNF551 OR6B1 PROM2 DUSP10 TOR1AIP2 NPHP4
NSFL1C CNOT12 FUCA1 SCRN1 LDLR DDO CRIM1 DLX4 PCLAF ZNF479 MIEF2 PGRMC2 NUDT11 OR2T12 NAA80 PIGQ CCDC124 TBC1D9B ZMIZ1 PNKD ABHD14A C8G SV2C COMP RCN3
OR2M2 SLC34A1 PTP4A2 CYBRD1 RCOR3 TCF7L2 OR2C3 FBXO15 CIMIP4 KRT5 XPO7 PDZD8 MPP3 CBY3 TMEM178A GALR3 ABTB1 ZBTB2 ITGB2 NRAP DBNDD2 TMEM223 SERINC5 TRIM42 CCDC102A
RRAS MEX3B OR6F1 KRT81 DAZAP1 ADNP COPS7B ATP6V0E1 FBRSL1 ABL2 CABP5 RIMKLB CCNE2 TAS2R30 OR2A25 CD300E AP1M1 NPAS2 HSF4 SP7 OR56A1 ATRX MBD2 CREB1 PNRC1
GIMAP2 ATG9A PCYOX1 AK3 SIMC1 ARRDC1 SMIM1 NCKAP5L GPR39 HS3ST3A1 RSF1 PSMF1 CSPG5 NTF3 AEBP2 UBE2F SUPT7L OR10G7 GCSAML UBALD2 MIDN CCM2 GPR62 MYB IL18RAP
LCN6 WASHC4 RNF215 HAS1 IDO1 CFAP77 HAGHL TPRA1 TRPV5 ATP10B HNRNPD UBXN7 HERPUD2 SLC25A23 C1orf198 RNF207 FRAT2 SSTR3 MTHFD1L PEMT ELF2 ZDHHC18 NMNAT3 SP9 IL34
STXBP5 FREY1 RARA AGO3 ADAM15 PTGER1 LHCGR ST8SIA6 OR2M3 FSTL1 DHDH SLC67A1 EHMT1 SLC25A32 OR2T5 TSKS NME8 STK11 PLIN4 ACAP3 RANBP3 CELA2A COL2A1 CLDN1 GFRA4
RMND5A RB1CC1 H2BC7 TMEM88 TRIM28 LIMD1 PFKFB3 SND1 SUPT20H GM2A SLC30A9 AMH KCNA1 SENP5 KCNT2 REV1 SLC25A36 STRA6 RTL8B ALKBH1 ZNF324B IKBKG ATF5 TBXAS1 TEX19
ARF6 STAT5A ATXN3 PURG F7 SPOCD1 LDB1 HID1 RNF175 SLC26A9 RPL3L PALM3 FCN3 PLEKHG5 CHD5 ASPRV1 MRNIP NAA38 GP1BA PEX16 MYOM3 MTR CBFB PRR23B KRT83
TKTL1 GRAMD2A SAMHD1 GFI1B C2CD4A CCND3 PLEKHH1 SOX14 PUM1 SCEL ASPSCR1 ARTN TADA2B NUFIP2 IL36RN GPR156 TRNP1 ANAPC13 KIF1C GFOD1 MED23 CDC42EP4 LZTS2 FNDC10 LIG1
KCNA5 ARMCX5 ZC2HC1C HLA-DOA HK2 LAIR2 IVNS1ABP SEMA4F ITPKB H3C12 PLOD1 BAX RGS10 PARP3 TAP1 SIGLEC10 SIRT6 UCK2 PITX1 POU4F2 ZKSCAN5 SIGLEC11 MVB12A MTFR1 ITPKA
PPP2R5A CDK10 ALKAL1 GCLC OSGIN2 PTPN18 BTN1A1 GFI1 IL1B CES1 GALNT13 IL17D COL20A1 DEFB114 NDUFA7 KAT6A USP32 NCDN LINGO3 HTT CNIH4 RAB21 SP1 CHKA ZNF638
PPCDC LIN7B C20orf202 SPX PMM2 PHYHD1 VPS29 PRAMEF20 LEO1 GSTA5 TFPT DUSP5 KLHL17 SIGLEC9 TADA1 MARCHF8 GABRA5 CMIP WAPL PRDX1 LGI3 EVA1B NONO RTL3 TMPRSS12
VKORC1 AKIRIN1 MID1IP1 OR9I1 NHERF2 CDS1 FAH SHISA4 FGF2 DHX29 COX8C LMAN1L AADACL4 ZMYND8 HEXD VCPIP1 IDI1 MGAT2 DNAJB2 ERMAP SDC3 PTPRU SAMD4B SMAD3 TSFM
GTF2H5 DNAJB6 TTC14 NMNAT1 MDFIC WSB1 WASHC2A PRKCG FCMR PTPRE CAPG KRT31 RHNO1 HSBP1L1 PEX7 ZNF683 PEX6 CSRNP1 C1orf122 BOK ZNF680 STK40 IRF2BP2 DSTYK DTX2
PEBP4 EHMT2 RSPH9 PRM2 MARK2 MTDH PIGL ANKRD33B RBM15 MAN1B1 HOXC4 SYNGR2 ACR ADM5 DPY19L2 PACS1 TFAP4 SIN3B NLRP9 SRPK1 ZNF668 TRAF2 B4GALT2 ACVRL1 MXRA8
WDFY4 ACER2 ZNF229 AMACR DPEP1 TPRG1L CEPT1 CMTR2 CCDC40 RDH11 HEXIM1 TPRN STEAP1 BRCA2 SLC6A8 LGALS16 SYCE1 TMEM129 RAB11B CASTOR1 SBF2 COX6B2 PEX10 NODAL SELENOH
TK2 C2CD4C NEURL1B PRR29 PLN TSNAX ACBD6 KRTAP19-5 PIP4P2 EMX2 LTC4S KLK8 CCDC6 SLC28A1 FTHL17 FIS1 SIGLEC15 PEX19 OR8B12 ERRFI1 ADAM21 CD40LG NGLY1 ATMIN MPL
COMMD2 TADA3 ANO9 GMIP ASPHD1 HOXC5 TAF5L TMEM150B SLC5A10 TSPAN32 PSG1 MAGEF1 ALDH2 OR5H6 KCNJ3 SLC7A5 TMEM200B CXCR4 COG4 ZMYM4 GDF6 GRIN1 LIN7A UBE4B RRAGC
SLC16A3 MAST4 CES4A XKR9 GRIA1 TMEM35B BAD BTBD18 LSP1 SMARCD1 CDS2 SELENON SLC25A33 LRRC26 SDC1 GATA3 ANKRD65 NUCB1 BMP8A ZNF835 VCAN DACT2 ADAMTS17 RILPL2 NDN
DRG2 ITGAX DHODH DRD3 MXRA7 ITGB1BP1 MAP7D1 TEDC2 FAHD1 MTHFD1 MIOS COX10 AGXT TTC19 KLF2 RNF10 DLL1 RBM12 FBXO33 ARHGEF10L CYP4F11 FKBP15 RNF112 OR10Q1 CKS2
CFDP1 STMN2 RHOXF2 HOXA6 OLR1 ACY1
